# GO0006826 iron ion transport

Organism: Homo sapiens
Source: miEAA, miRWalk GO mature

microRNAs (18):
hsa-miR-1-3p, hsa-miR-133a-3p, hsa-miR-16-5p, hsa-miR-17-5p, hsa-miR-192-5p, hsa-miR-21-5p, hsa-miR-215-5p, hsa-miR-22-3p, hsa-miR-26b-5p, hsa-miR-28-3p, hsa-miR-31-5p, hsa-miR-421, hsa-miR-501-5p, hsa-miR-615-3p, hsa-miR-661, hsa-miR-9-5p, hsa-miR-92b-3p, hsa-miR-941
